cholesterol catabolic process
Sus scrofa, Gene Ontology annotations

The chemical reactions and pathways resulting in the breakdown of cholesterol, cholest-5-en-3 beta-ol, the principal sterol of vertebrates and the precursor of many steroids, including bile acids and steroid hormones.

Identifier: GO:0006707
Synonyms: cholesterol breakdown; cholesterol catabolism; cholesterol degradation
Parent terms: is a cholesterol metabolic process; is a sterol catabolic process; is a alcohol catabolic process
Aspect: biological process
Evidence codes: IBA biological aspect of ancestor; IEA electronic annotation; ISS sequence or structural similarity

Genes annotated directly (4):
- AKR1D1 (aldo-keto reductase family 1 member D1): involved in, IEA
- CYP27A1 (cytochrome P450 family 27 subfamily A member 1): involved in, IEA
- CYP46A1 (cytochrome P450 family 46 subfamily A member 1): involved in, IEA; IBA
- CYP7A1 (cytochrome P450 family 7 subfamily A member 1): involved in, IEA; ISS
